# Brain_Chen-Plotkin08_40genes_GRN+

Organism: Homo sapiens
Source: GeneSigDB
Tissue: Brain
Study organism: Human
Platform: affy_U133A
Source paper: PMID 18223198, Table51

Table 5. Top 20 transcripts showing differential expression in GRN+ FTLD-U; Six FTLD-U cases with progranulin gene abnormalities (GRN+ FTLD-U) were compared to 8 normal controls on Affymetrix U133A microarrays. A statistical cutoff of P < 0.001 was used to identify genes with differential expression  which were then ranked based on fold change (FC  disease/normal). The 20 genes with largest increases (top) and decreases (bottom) in expression  identified by GeneSymbol and name  are shown for frontal cortex samples

Genes (34):
NEFL, C4B, ARPP21, TAC1, GABRA1, EVI2B, LYZ, ABCA8, FTLD-U, OMD, PLK2, SCG2, IGF2, ANGPT1, SCN3B, COL1A2, CPM, PCSK1, CDC42, ZIC1, STMN2, LAMP2, ID4, EGR3, SYT1,
KANK2, RGS4, KLF4, GAS1, ATP1A3, DCN, ECM2, ENC1, PCDH8
